SMARCB1
Homo sapiens, Harmonizome dataset Pathway Commons Protein-Protein Interactions

SWI/SNF related, matrix associated, actin dependent regulator of chromatin, subfamily b, member 1. The protein encoded by this gene is part of a complex that relieves repressive chromatin structures, allowing the transcriptional machinery to access its targets more effectively. The encoded nuclear protein may also bind to and enhance the DNA joining activity of HIV-1 integrase. This gene has been found to be a tumor suppressor, and mutations in it have been associated with malignant rhabdoid tumors. Two transcript variants encoding different isoforms have been found for this gene. [provided by RefSeq, Jul 2008] (NCBI Entrez Gene Database, 6598)

Link: http://www.ncbi.nlm.nih.gov/gene/6598
Set type: interacting protein
Association: protein-protein associations from low-throughput or high-throughput protein-protein interaction data
Measurement: association by data aggregation

Genes (1554):
AAK1, AAMP, AARS1, ABCD1, ABCF1, ABCF3, ABL1, ACACA, ACAT1, ACIN1, ACLY, ACOT8, ACTA1, ACTA2, ACTB, ACTBL2, ACTG1, ACTG2, ACTL6A, ACTN1, ACTN2, ACTN3, ACTN4, ACTR1A, ACTR2,
ADK, ADNP, AFG2A, AFG2B, AFG3L2, AGL, AGO1, AGO2, AGPAT5, AHCY, AHNAK, AHSA1, AIFM1, AIMP1, AKAP8, AKT1, ALAD, ALB, ALDH18A1, ALDH1L2, ALDH2, ALDH3A2, ALYREF, AMPD1, ANAPC1,
ANAPC10, ANAPC2, ANAPC7, ANK2, ANKFY1, ANLN, ANXA11, ANXA2, ANXA7, AP1B1, AP2B1, AP3B1, APBB1IP, APEH, APEX1, API5, APP, AQR, ARAP1, ARC, ARCN1, ARF4, ARF5, ARFGEF2, ARFIP1,
ARG1, ARGLU1, ARHGAP4, ARHGEF1, ARHGEF2, ARHGEF7, ARID1A, ARID1B, ARID2, ARL1, ARL8B, ASF1A, ASH2L, ATAD1, ATAD3A, ATAD3C, ATG16L1, ATG3, ATG4B, ATG7, ATL3, ATM, ATP1A1, ATP1A2, ATP1A3,
ATP1A4, ATP2A1, ATP2A2, ATP2A3, ATP2B1, ATP2B2, ATP2B3, ATP2B4, ATP4A, ATP5F1A, ATP5F1B, ATP6V1A, ATP6V1B2, ATP6V1G2, ATP6V1H, ATR, ATRX, ATXN10, AURKA, AURKB, AZGP1, BABAM1, BABAM2, BACH1, BAG4,
BAG6, BAZ1A, BAZ1B, BCAS2, BCKDHA, BCL2L11, BCL2L2-PABPN1, BCL7A, BCL7B, BCL7C, BCLAF1, BET1, BID, BLM, BRCA1, BRD2, BRD4, BRD7, BRD8, BRIX1, BTAF1, BUB1, BUB1B, BUB3, BZW1,
BZW2, C18orf32, C1orf35, C1QBP, C8orf33, CABIN1, CAD, CALM1, CALR, CAMK2D, CAMSAP3, CAND1, CANX, CAP1, CAPG, CAPN2, CAPZA1, CAPZB, CARD10, CARD9, CARM1, CARS1, CAT, CBR3, CBS,
CCDC59, CCNB1, CCNC, CCNE1, CCNT1, CCT2, CCT3, CCT4, CCT5, CCT6A, CCT7, CCT8, CDC16, CDC20, CDC23, CDC27, CDC37, CDC42, CDC5L, CDC73, CDCA7, CDK1, CDK12, CDK2, CDK3,
CDK8, CDK9, CDKN2AIP, CDSN, CDX2, CDYL, CEBPB, CELF2, CEP55, CFL1, CHAF1A, CHD1L, CHD3, CHD4, CHD7, CHD8, CHEK1, CHERP, CHFR, CHI3L1, CHRAC1, CHTOP, CKAP4, CKAP5, CKB,
CLASP1, CLGN, CLINT1, CLOCK, CLP1, CLTC, CLTCL1, CNN3, CNOT1, CNOT10, CNOT11, CNOT12, CNOT3, COA5, COA6, COL1A1, COLGALT1, COPA, COPB1, COPB2, COPE, COPG1, COPG2, COPS3, COPS5,
COPS6, CORO7, COX5B, COXFA4, CPNE3, CPSF1, CPSF2, CPSF3, CPSF4, CPSF6, CPSF7, CPT1A, CREBBP, CSDE1, CSE1L, CSK, CSTA, CSTB, CSTF3, CTBP1, CTCF, CTNNA1, CTNND1, CTPS1, CTPS2,
CTSA, CTTN, CUL1, CUL2, CUL3, CUL4A, CUL4B, CWC15, CYFIP1, CYFIP2, CYRIA, CYRIB, DAP3, DARS1, DAZAP1, DCTN1, DCTN2, DDB1, DDOST, DDX1, DDX17, DDX19A, DDX19B, DDX21, DDX23,
DDX24, DDX27, DDX39A, DDX39B, DDX3X, DDX41, DDX42, DDX46, DDX47, DDX5, DDX6, DEPDC7, DES, DGAT2L7P, DHCR24, DHCR7, DHX15, DHX30, DHX36, DHX57, DHX8, DHX9, DIAPH1, DIAPH3, DIDO1,
DKC1, DLST, DMAP1, DNAAF4, DNAJA1, DNAJA2, DNAJC10, DNAJC13, DNAJC9, DNM1, DNM1L, DNM2, DNM3, DNTTIP1, DOCK1, DOCK2, DOCK5, DOCK8, DOK1, DOK7, DPF1, DPF2, DPF3, DPYSL2, DRG1,
DSG1, DSG4, DSP, DTYMK, DUT, DYNC1H1, DYNC1I2, DYNC1LI1, DYNC1LI2, DYNLL2, EBNA1BP2, ECT2, EDC4, EEF1A1, EEF1A2, EEF1B2, EEF1D, EEF1G, EEF2, EEFSEC, EFTUD2, EHD1, EHD4, EHMT1, EHMT2,
EIF2AK2, EIF2B4, EIF2D, EIF2S1, EIF2S2, EIF2S3, EIF3B, EIF3D, EIF3E, EIF3F, EIF3G, EIF3H, EIF3I, EIF3L, EIF4A1, EIF4A2, EIF4A3, EIF4G1, EIF4G2, EIF4G3, EIF5A, EIF5B, EIF6, ELAVL1, ELF2,
ELMO2, ELP1, EMD, ENAH, ENO1, ENO2, EPAS1, EPB41L3, EPPK1, EPRS1, EPS8L2, ERAL1, ERCC1, ERCC6L, ERGIC3, ERLIN1, ERLIN2, ESR1, ESRRA, ESS2, ESYT1, ESYT2, ETF1, ETS2, ETV6,
EWSR1, EXOC1, EXOC2, EXOC3, EXOC4, EXOC5, EXOC7, EXOSC1, EXOSC10, EXOSC2, EXOSC3, EXOSC4, EXOSC6, EXOSC9, FAF1, FAF2, FANCD2, FANCI, FAR1, FASN, FAU, FBL, FDFT1, FEN1, FERMT1,
FHOD1, FIP1L1, FIS1, FKBP8, FLCN, FLG2, FLYWCH1, FNIP1, FTO, FTSJ3, FUBP1, FUS, FYTTD1, G3BP1, G3BP2, GABARAP, GABARAPL2, GADD45G, GALK1, GAPDH, GAR1, GARS1, GART, GATA1, GATAD2A,
GATAD2B, GCN1, GEMIN4, GEMIN6, GFAP, GFPT1, GFPT2, GIPC1, GLA, GM2A, GMPPA, GMPS, GNA12, GNA13, GNA14, GNAI2, GNAI3, GNAL, GNAO1, GNAS, GNAT3, GNB3, GNL3, GNL3L, GOLGB1,
GPC4, GPC6, GPI, GPS2, GRK2, GRK3, GRSF1, GRWD1, GSDME, GSPT1, GSTP1, GTF2A1, GTF2B, GTF2E1, GTF2E2, GTF2F1, GTF2H4, GTF2I, GTF3C1, GTF3C2, GTF3C3, GTF3C4, GTF3C5, GTPBP1, GTPBP4,
GTSE1, GUCY2F, GULP1, H1-0, H1-10, H1-2, H1-3, H2AC4, H2AZ2, H2BC13, H2BC21, H3C15, H3C2, H4C6, HACD3, HADHA, HADHB, HARS1, HAT1, HAUS7, HBS1L, HDAC1, HDAC2, HDAC3, HDLBP,
HEATR3, HELLS, HEY1, HIC2, HIKESHI, HIP1R, HIRA, HLA-B, HLTF, HMGB1, HMGB2, HMGB3, HMMR, HNRNPA0, HNRNPA1, HNRNPA2B1, HNRNPA3, HNRNPAB, HNRNPC, HNRNPD, HNRNPDL, HNRNPF, HNRNPH1, HNRNPH2, HNRNPH3,
HNRNPK, HNRNPL, HNRNPM, HNRNPR, HNRNPU, HNRNPUL1, HOXA9, HOXB9, HOXC8, HOXC9, HP1BP3, HPF1, HPRT1, HSD17B10, HSD17B4, HSDL2, HSF1, HSP90AA1, HSP90AA2P, HSP90AA4P, HSP90AB1, HSP90AB2P, HSP90AB4P, HSP90B1, HSPA12A,
HSPA1B, HSPA1L, HSPA4, HSPA4L, HSPA5, HSPA6, HSPA7, HSPA8, HSPA9, HSPB1, HSPD1, HSPE1, HSPH1, HTATSF1, HUWE1, HYOU1, IARS1, IDH1, IDH2, IER3IP1, IGF2BP1, IGF2BP2, IGF2BP3, IK, IKBIP,
IKBKB, IKBKG, ILF2, ILF3, ILK, ILKAP, IMMT, IMPDH2, ING1, ING2, INO80E, INTS1, INTS12, INTS13, INTS3, INTS6, INTS8, IPO5, IPO7, IPO8, IPO9, IQGAP1, IRGQ, ITGB2, ITPK1,
JUP, KANSL1, KARS1, KAT2B, KBTBD6, KCNH2, KCTD12, KDM1A, KEAP1, KHDRBS1, KHSRP, KIF11, KIF21A, KIF27, KIF2C, KIF4A, KIF5A, KIF5B, KIF5C, KIFBP, KLC1, KLF1, KLF16, KMT2A, KMT2B,
KMT2C, KMT2D, KNL1, KPNA1, KPNA2, KPNB1, KRT1, KRT10, KRT13, KRT14, KRT16, KRT2, KRT24, KRT3, KRT31, KRT33B, KRT35, KRT5, KRT6A, KRT6B, KRT6C, KRT71, KRT75, KRT76, KRT77,
KRT78, KRT80, KRT82, KRT85, KRT9, KTI12, KTN1, KYAT3, LANCL1, LARP1, LARS1, LAS1L, LCP1, LDHB, LDLRAP1, LEFTY2, LENG1, LENG9, LGALS3BP, LGMN, LIMS1, LIN7A, LLGL1, LMAN2, LMNA,
LMO7, LPCAT1, LPCAT2, LRPPRC, LRRC1, LRRC15, LRRC40, LRRC47, LRRC8C, LRWD1, LSM14A, LSM2, LUC7L2, LYAR, M6PR, MACF1, MAD1L1, MAGED2, MAGEE2, MAP1B, MAP1LC3B, MAP2K2, MAP2K3, MAP2K4, MAP2K7,
MAP7, MAP7D2, MAPK1, MAPK8IP2, MARCKS, MARK2, MARS1, MATR3, MAZ, MBD2, MBD3, MCCC2, MCM2, MCM3, MCM4, MCM6, MCPH1, MDC1, MDH2, MDM2, MDN1, MECP2, MED1, MED12, MED12L,
MED16, MED21, MED30, MED4, MED8, MELK, METTL13, MIDEAS, MIF, MKI67, MLH1, MLKL, MLLT1, MLLT10, MOGS, MORF4L1, MORF4L2, MOV10, MPP2, MRE11, MSANTD4, MSH2, MSH6, MSX1, MTA2,
MTA3, MTCL3, MTHFD1, MTPN, MTREX, MVP, MYBBP1A, MYC, MYH10, MYH9, MYL12A, MYL6, MYO15B, MYO1E, MYO1F, MZT2B, NACA, NACC1, NAP1L1, NAP1L4, NAT10, NAV3, NBN, NBR1, NCAPD2,
NCAPG, NCAPH, NCBP1, NCKAP1L, NCOA7, NCOR1, NCOR2, NCSTN, NDC80, NDUFS1, NEDD4, NEFM, NEK9, NELFB, NELFCD, NF1, NFATC2, NFIA, NFIC, NFKB1, NFKB2, NGEF, NIBAN1, NIBAN2, NIP7,
NIPBL, NIPSNAP1, NIPSNAP2, NKRF, NOC3L, NOLC1, NOM1, NOMO1, NONO, NOP2, NPM1, NR0B2, NR2C2, NR2F1, NR2F2, NR2F6, NR3C1, NRDC, NRF1, NRG1, NSF, NSMAF, NSUN5, NUCLEOLIN, NUDC,
NUDT1, NUDT16L1, NUDT21, NUF2, NUP107, NUP153, NUP155, NUP210, NUP37, NUP50, NUP88, NUP93, NXF1, OGDH, OGDHL, OLA1, OPLAH, ORC2, ORC3, OTULINL, OXSR1, P4HB, PABPC1, PABPC3, PABPC4,
PABPN1, PACS1, PAICS, PAIP2, PAK1, PAK4, PARP1, PARP2, PARP4, PARVA, PARVB, PAXIP1, PBRM1, PCBD1, PCBP1, PCBP2, PCF11, PCMT1, PCNA, PCNT, PDCD6, PDCD6IP, PDCD7, PDHA1, PDHB,
PDIA3, PDIA6, PDLIM7, PDPK1, PDXK, PEBP1, PELO, PELP1, PFKL, PFKM, PFKP, PFN1, PFN2, PHB1, PHB2, PHF10, PHGDH, PICALM, PIK3R4, PKM, PKN2, PKNOX1, PKP1, PKP3, PLAA,
PLEC, PLIN3, PLK1, PLOD1, PLOD3, PLRG1, PLS1, PLS3, PNN, POFUT2, POGZ, POLD1, POLE, POLE2, POLR1A, POLR1C, POLR2A, POLR2E, POLR3D, POLR3E, PPA1, PPA2, PPFIA1, PPIA, PPIL1,
PPM1D, PPP1CA, PPP1CB, PPP1CC, PPP1R15A, PPP2CA, PPP2CB, PPP2R1A, PPP2R1B, PPP2R2A, PPP2R2B, PPP3CB, PPP6R3, PPT1, PRC1, PRCC, PRDM16, PRDX1, PRDX2, PRDX3, PRDX4, PRDX6, PRH2, PRKAA1, PRKACA,
PRKACB, PRKAG1, PRKCD, PRKCI, PRKCZ, PRKDC, PRMT1, PRMT5, PRP4K, PRPF19, PRPF3, PRPF31, PRPF38B, PRPF40A, PRPF6, PRPF8, PRPH, PRR4, PSMB1, PSMC1, PSMC2, PSMC3, PSMC4, PSMC5, PSMC6,
PSMD1, PSMD11, PSMD12, PSMD13, PSMD14, PSMD2, PSMD3, PSMD6, PSMD7, PSME3, PSPC1, PSTPIP2, PTBP1, PTBP2, PTBP3, PTK2B, PUF60, PUM1, PUM2, PURA, PWP1, PYGL, QARS, RAB10, RAB11FIP5,
RAB1A, RAB23, RAB3GAP2, RAB8B, RABAC1, RAC3, RACGAP1, RAD18, RAD21, RAD50, RAE1, RALY, RAN, RANBP2, RANBP6, RANGAP1, RARS1, RAVER1, RB1, RB1CC1, RBBP4, RBBP5, RBBP7, RBFOX2, RBM10,
RBM14, RBM15, RBM17, RBM28, RBM34, RBM39, RBM4, RBM45, RBM4B, RBM7, RBMX, RBMXL2, RCBTB1, RCN2, RCOR1, RELB, RER1, RFC1, RFC2, RFC3, RFC4, RFC5, RFX1, RFX5, RIF1,
RING1, RIOK1, RNF130, RNF17, RNF2, RNF32-DT, RNH1, RNMT, RNPC3, RNPEP, RO60, ROCK2, RPF2, RPL10, RPL10A, RPL10L, RPL11, RPL12, RPL13, RPL13A, RPL14, RPL15, RPL18, RPL18A, RPL19,
RPL21, RPL22, RPL23, RPL23A, RPL24, RPL26L1, RPL27, RPL28, RPL3, RPL30, RPL31, RPL34, RPL35A, RPL36, RPL37A, RPL38, RPL4, RPL5, RPL6, RPL7, RPL7A, RPL7L1, RPL8, RPLP0, RPLP1,
RPLP2, RPRD1A, RPS10, RPS11, RPS13, RPS14, RPS15A, RPS16, RPS17, RPS18, RPS19, RPS19BP1, RPS2, RPS20, RPS23, RPS24, RPS25, RPS27, RPS28, RPS3, RPS4X, RPS5, RPS6, RPS6KA1, RPS6KA2,
RPS6KA3, RPS6KA4, RPS6KA5, RPS6KB2, RPS7, RPS8, RPS9, RPTN, RRM1, RRP1, RRS1, RSL1D1, RTCB, RTRAF, RUNX1, RUVBL1, RUVBL2, RXRB, S100A8, S100A9, SACK1D, SAP130, SAP18, SART1, SART3,
SCAF8, SCAMP3, SCCPDH, SCFD2, SCRIB, SCYL1, SCYL2, SDHA, SDHB, SEC16A, SEC23A, SEC23B, SEC24A, SEC24B, SEC24C, SEC31B, SEC63, SEH1L, SENP3, SEPTIN7, SEPTIN9, SERBP1, SERPINB3, SERPINB8, SERPINE1,
SERPINH1, SETX, SF3A1, SF3A2, SF3A3, SF3B1, SF3B2, SF3B3, SF3B4, SF3B5, SFI1, SFPQ, SFXN3, SH3BP1, SHC1, SHOC2, SHROOM3, SIN3A, SIN3B, SKA3, SLC1A5, SLC25A12, SLC25A13, SLC25A24, SLC25A3,
SLC25A5, SLC25A6, SLC3A2, SLC7A5, SLK, SMARCA2, SMARCA4, SMARCA5, SMARCAD1, SMARCC1, SMARCC2, SMARCD1, SMARCD2, SMARCD3, SMARCE1, SMC1A, SMC2, SMC3, SMC4, SMCHD1, SMN2, SNAP29, SNAPC4, SND1, SNRNP200,
SNRNP27, SNRNP35, SNRNP40, SNRNP70, SNRPA, SNRPA1, SNRPB, SNRPB2, SNRPC, SNRPD1, SNRPD2, SNRPD3, SNRPE, SNRPF, SNRPG, SNUPN, SNW1, SNX12, SNX2, SNX3, SON, SOX2, SP1, SP3, SPEN,
SPTAN1, SPTBN1, SQOR, SQSTM1, SRC, SRCAP, SREK1, SRGAP3, SRI, SRP19, SRP54, SRP68, SRP72, SRPRA, SRRM1, SRRM2, SRSF1, SRSF10, SRSF11, SRSF2, SRSF3, SRSF4, SRSF5, SRSF6, SRSF7,
SS18, SSB, SSBP1, SSR4, SSRP1, SSUH2, SSX1, STAB1, STAG1, STAG2, STAT3, STBD1, STIP1, STK24, STRAP, STRBP, STXBP2, SUGT1, SUMO1, SUMO2, SUN2, SUPT16H, SUPV3L1, SURF4, SYMPK,
SYNCRIP, TACC2, TAF1, TAF12, TAF15, TAF1D, TAF5L, TAF6, TAF9, TANC2, TAOK1, TARDBP, TARS1, TBC1D15, TBC1D2B, TBL1XR1, TCP1, TECR, TEFM, TERF2, TERF2IP, TEX10, TF, TFAP4, TFCP2,
TFCP2L1, TFG, TGM1, TGM3, THAP1, THOC1, THOC2, THOC6, THRAP3, THYN1, TIA1, TIAL1, TIMM44, TIMM50, TLN1, TLN2, TMC1, TMED10, TMEM160, TMOD3, TMPO, TNFAIP2, TNPO1, TNPO2, TNRC6B,
TNRC6C, TOP1, TOP2B, TOPBP1, TOX4, TP53, TPI1, TPP1, TPR, TPX2, TRA2A, TRAP1, TRIM21, TRIM28, TRIM33, TRIM45, TRIP11, TRIP12, TRIP13, TRMT1L, TRRAP, TRUB1, TSG101, TSLIG3A, TSR1,
TSR2, TTBK2, TTF2, TTK, TUBA1A, TUBA1C, TUBA3E, TUBA4A, TUBAL3, TUBB, TUBB1, TUBB2A, TUBB3, TUBB4A, TUBB4B, TUBB8, TUBG1, TUBGCP2, TUBGCP3, TUBGCP4, TUFM, TUT4, TWF1, TXN, U2AF1,
U2AF2, U2SURP, UBA1, UBA5, UBA52, UBA7, UBB, UBC, UBD, UBE2M, UBE2N, UBE2Q1, UBE2S, UBE3C, UBL4A, UBN1, UBP1, UBQLN4, UCHL5, UHRF2, UMPS, UNC45A, UNC80, UPF1, UPF2,
UQCRC2, USF2, USO1, USP10, USP15, USP24, USP39, USP48, VARS1, VASP, VAT1, VCP, VDAC2, VDR, VIM, VPS33A, VPS33B, VPS35, VPS36, VPS51, VRK1, VSIG8, VTN, WAPL, WASHC5,
WBP2, WDFY3, WDR18, WDR33, WDR41, WDR48, WDR5, WDR62, WDR77, WIZ, WRNIP1, XPC, XPO1, XPO4, XPO5, XPO6, XPO7, XPOT, XRCC4, XRCC5, XRCC6, XRN2, YAE1, YBX1, YBX3,
YEATS2, YEATS4, YIPF1, YKT6, YLPM1, YTHDC2, YTHDF2, YWHAE, YWHAQ, YWHAZ, YY1, ZBTB7A, ZBTB7B, ZBTB7C, ZC3H4, ZC3HAV1L, ZC3HC1, ZDHHC17, ZHX3, ZMAT5, ZMPSTE24, ZNF326, ZNF335, ZNF462, ZNF510,
ZNF638, ZNF768, ZWILCH, ZZZ3
